# response to insecticide

Organism: Rattus norvegicus
Source: Gene Ontology annotations
Aspect: biological process
Evidence codes: IDA direct assay; IEP expression pattern

Any process that results in a change in state or activity of a cell or an organism (in terms of movement, secretion, enzyme production, gene expression, etc.) as a result of an insecticide stimulus. Insecticides are chemicals used to kill insects.

Genes annotated directly (18):
- Ache (acetylcholinesterase): involved in, IEP PMID:7537966
- Cpox (coproporphyrinogen oxidase): involved in, IEP PMID:6626236
- Cyp11a1 (cytochrome P450, family 11, subfamily a, polypeptide 1): involved in, IEP PMID:19892000
- Cyp17a1 (cytochrome P450, family 17, subfamily a, polypeptide 1): involved in, IEP PMID:17569032
- Esr2 (estrogen receptor 2): involved in, IEP PMID:23943137
- Fech (ferrochelatase): involved in, IEP PMID:6626236
- Hsd17b3 (hydroxysteroid (17-beta) dehydrogenase 3): involved in, IEP PMID:20211256
- Inhbb (inhibin subunit beta B): involved in, IEP PMID:24641848
- Map1b (microtubule-associated protein 1B): involved in, IEP PMID:18417317
- Nr4a2 (nuclear receptor subfamily 4, group A, member 2): acts upstream of or within, IDA PMID:8737662
- Pdxk (pyridoxal kinase): involved in, IEP PMID:2119399
- Pdxkl1 (pyridoxal kinase like 1): involved in, IEP PMID:2119399
- Reln (reelin): involved in, IEP PMID:16675515
- Star (steroidogenic acute regulatory protein): involved in, IEP PMID:19892000
- Sult1a1 (sulfotransferase family 1A member 1): involved in, IEP PMID:15351727
- Sult2a1 (sulfotransferase family 2A member 1): involved in, IEP PMID:15351727
- Th (tyrosine hydroxylase): involved in, IEP PMID:21277943
- Uba52 (ubiquitin A-52 residue ribosomal protein fusion product 1): involved in, IEP PMID:26631339

Further genes annotated to more specific terms (7):
- Ccnb1 (cyclin B1)
- Chrna7 (cholinergic receptor nicotinic alpha 7 subunit)
- Cyp1a1 (cytochrome P450, family 1, subfamily a, polypeptide 1)
- Ddc (dopa decarboxylase)
- Scn1b (sodium voltage-gated channel beta subunit 1)
- Scn2b (sodium voltage-gated channel beta subunit 2)
- Scn3a (sodium voltage-gated channel alpha subunit 3)

Identifier: GO:0017085
Parent terms: is a response to toxic substance
Child terms with annotated genes: insecticide metabolic process (1); response to DDT (1); response to carbamate (1); response to pyrethroid (5)
